# terminal cisterna

Organism: Canis lupus familiaris
Source: Gene Ontology annotations
Aspect: cellular component
Evidence codes: IBA biological aspect of ancestor

The portion of sarcoplasmic reticulum devoted to calcium ion storage and calcium ion release.

Genes annotated directly (2):
- CASQ1 (calsequestrin 1): is active in, IBA
- CASQ2 (calsequestrin 2): is active in, IBA

Identifier: GO:0014802
Parent terms: is a endoplasmic reticulum subcompartment; part of sarcoplasmic reticulum
